Eye color
Homo sapiens, Harmonizome dataset GWAS Catalog SNP-Phenotype Associations

Color of the iris. (Experimental Factor Ontology, EFO_0003949)

Link: https://www.ebi.ac.uk/gwas/search?query=Eye color
Set type: phenotype
Association: gene-phenotype associations by manual GWAS curation
Measurement: genetic association by data aggregation from genome-wide association and other genetic association studies

Genes (7):
- HERC2 (HECT and RLD domain containing E3 ubiquitin protein ligase 2)
- TYR (tyrosinase)
- IRF4 (interferon regulatory factor 4)
- SLC45A2 (solute carrier family 45 member 2)
- VASH2 (vasohibin 2)
- OCA2 (OCA2 melanosomal transmembrane protein)
- FBXL17 (F-box and leucine rich repeat protein 17)
